# PURB (purine rich element binding protein B)

Organism: Homo sapiens
Source: ChEA3 tissue library, brain
Content: genes co-expressed with the factor in samples of this tissue

Co-expressed genes (300):
KLF9, PPP3R1, NR1D2, MBNL2, PSD3, ITPR1, ATP2A2, ADAM22, HLF, GABRB2, DNM3, GAS7, KCNA2, DIRAS2, PRKACB, NAPB, CADM2, GABRA1, CDC50A, SORL1, LONRF2, IDS, YWHAG, IPCEF1, HPCAL4,
PREPL, CPE, REPS2, CNTN1, OPCML, NR3C2, ATP2B2, MTURN, GLS, SNAP25, ATP9A, TMOD2, PRKAR1A, AKAP11, SV2B, DLGAP1, KCNQ5, GABARAPL1, RGS7BP, PRNP, PPM1A, KBTBD11, ATP1A1, TLCD4, KIF5C,
MAP3K5, ARFGEF3, SPTAN1, HIVEP2, CAMK4, SNAP91, SERINC1, MYO5A, RNF11, SCN2A, FRRS1L, DNAJC6, NDFIP1, PRKCE, SMARCA2, GRAMD1B, GABRG2, SYN2, EFR3A, PTPN11, KIAA0513, CLIP4, SLC24A2, HTR5A, MAPK1,
NAP1L2, CMTM4, RAPGEF5, ZNF365, OGFRL1, ARHGEF12, GABBR1, PPP3CB, RTN3, CLSTN1, NEGR1, FRMPD4, CLVS2, KCND2, SPTBN2, APP, RAB6A, SH3GL2, CHIC1, MPRIP, SPTBN1, GABRG1, SPARCL1, DLG4, AK5,
STXBP5, PJA2, VSNL1, KCNK1, ARHGEF9, JADE2, CALM1, SCRN1, PPP2R2C, EPS15, TNR, PPP1R16B, LANCL1, RAP1GAP2, CHN1, ST8SIA3, COBL, SYT11, PI4KA, SPTB, LSAMP, CALN1, MEF2D, INPP4A, PLCXD3,
PPP3CA, KCNMA1, NSF, ARHGAP20, IGIP, RASGRF1, CLCN4, MYRIP, GPR158, KCNH1, KCNJ9, GRM5, CLASP2, ADCY1, FAM131B, NALCN, DOCK3, GDA, MEF2C, ASH1L, DOCK9, PIK3R1, SLC6A1, MINK1, MICU3,
PCDH1, VXN, KCNC2, SLC7A14, NPTX1, SLC12A5, GRIN2A, KIF1B, CNKSR2, UNC13A, CPLX2, NPTN, DLG2, SECISBP2L, PPM1H, ATXN1, TACC1, RIMS1, THRA, PNMA2, GPRASP1, SPOCK1, GRM1, RAB11FIP4, PTK2B,
PRKCB, RAPGEF4, C1QL3, NCS1, AGAP2, DKK3, SPHKAP, PAFAH1B1, UNC13C, NECAB1, BSN, NFIX, SLC4A10, TMEM151B, PLPPR4, SCN2B, NRXN1, DTNA, PEX5L, MADD, SIRPA, ADGRF5, SYNPR, NMNAT2, ATP1A2,
FAM199X, DNAJC5, SOWAHA, NDRG4, MARF1, SYP, STXBP5L, ATP2B3, TEF, NRN1, GABRA2, BRINP1, KRT222, ATP8A1, CAMK2A, SLC1A1, G3BP2, PDZD2, NEBL, ARF3, VSTM2A, LDLRAD4, YWHAH, ASTN1, HCN1,
SORBS1, BTBD1, LMBRD2, PRUNE2, ARHGAP26, PDE4DIP, ZBTB4, SERPINI1, AHCYL1, CNTNAP1, ANKH, ACSL6, ATRN, DGKG, NCKAP1, CLSTN3, ARHGEF25, KIAA1549L, SGIP1, BCL2L2, C1orf115, NAP1L3, MOAP1, SLC6A17, GUCY1A2,
RGS4, CHL1, PITPNM3, RGS7, SHC3, LNX1, DNM1, GAD2, RAB6B, C11orf87, KCNA1, CALM3, FAM168A, RXFP1, RBFOX1, NIPAL3, ARHGAP21, STX1B, IQSEC2, CACNB4, SPOCK2, SGTB, SORT1, CBX7, CAMKK2,
TPPP, BMPR2, UHMK1, GRK2, PCDHGC5, AQP4, SYT13, IQSEC1, CRY2, TRHDE, CDYL2, SYNGR1, RTN4, ABHD2, SLC60A1, ILRUN, RIMS3, GABRA4, PURA, ENO2, MAPK8IP3, KIF5A, RORA, ARHGEF2, TRIM2
